Organism: Homo sapiens
Source: Enrichr library DepMap CRISPR GeneDependency CellLines 2023
Set type: genes whose CRISPR knockout reduces the fitness of a cancer cell line
Resource: https://depmap.org/

Genes (319):
KIF18B, PSTK, RGP1, NME2, TADA2A, MARCHF9, POU2F1, PDCD6IP, LDLR, NASP, GOLGA8N, H3C10, CYP27B1, SEPSECS, C17orf58, YEATS2, MIX23, ASCC3, HOXC13, NUDT17, ANP32E, H3C11, FAF2, ZNF697, CLTB,
H4C3, H2AC7, CLCC1, ATXN10, OR4K1, BPNT1, H2AC25, ASB6, RPRD2, HTRA1, PIK3CB, TUBE1, H3-3B, WDR73, RANBP9, EFNA3, UXS1, NSMCE2, ELMO2, BAP1, CYFIP1, TIPE2, PPCS, LTAP1, CHD2,
TWF1, CKS2, USE1, NDE1, UBR5, SLC25A5, SPTSSA, NUDT1, SPAG5, GLRX3, ZACN, DERL2, CMIP, KRAS, UBE2J2, COX5B, FKBP1A, H2BC18, HOXC10, TM2D3, SINHCAF, SETD5, OR4N2, SLIRP, GOLGA6D,
HECTD1, RAB23, TDG, ZC3H13, RSAD1, HJV, METTL17, TRIM43, ZNF687, TUSC2, PRAMEF18, MRPL19, GABPB2, RPE65, BIRC2, SHLD2, EEF1AKMT3, ARHGAP11A, GFOD2, DAZL, NAA30, SLC25A10, ENTR1, MAPKAP1, MRPL9,
POFUT4, VPS4A, SPNS1, EPN3, MZT2A, KIAA1143, GOLGA6B, DIPK1A, LRRC8E, DDX19A, RMND5A, NISCH, GGNBP2, RBM10, CNNM3, HSF1, ZNF587, ZSCAN20, ATP23, ZNF322, FOSL1, NPB, PRRC2C, PIGO, ZRANB2,
SIKE1, KIFBP, CMC1, MAST1, HES3, PKN2, SCYL3, GAL3ST4, E2F3, GNG2, ARL8B, YPEL3, MYO15A, RAB6A, UBA6, LIX1L, CLK2, OR7G3, YAP1, CENPF, OVCA2, C1orf56, DROSHA, NUP35, COG2,
UBE2H, SETDB1, IER3IP1, SNRPN, CCDC62, NSMCE4A, RAB11A, ATP5MK, CS, FANCF, COG4, PDS5A, TRMT61B, ENDOG, MEX3A, PIK3CA, KRTAP5-3, ZNF106, HS3ST3B1, UBE2Z, XYLT2, REM1, LCE3A, INTS10, PDCL,
LENG1, SOWAHC, COIL, DNAJA1, SCNM1, GNG3, TUBG2, CITED4, ZNF91, MED7, FGFR1, PI4KB, KCNK12, LENG8, C5orf15, BTRC, EIF4EBP1, BLTP2, PPM1J, TRIM46, ARPC2, TUFM, HCFC1R1, CSH2, ZNF491,
FAAP20, MIOS, VTI1B, ZNRD2, KLF16, ELOVL1, ADRM1, CNOT9, EGLN1, CPAMD8, LST1, SVBP, MANF, ZDHHC18, PDZK1, CTDNEP1, MT1X, UQCRQ, REV3L, L3MBTL1, PIGY, H2AC8, KIF22, EPC2, PPP1CC,
MYO1F, RHBDF1, H1-2, PRKAB2, DPM3, H2AC21, BIRC6, BRD2, ATP5MC1, TSPAN1, WARS2, PTK2, ORM1, ZNF730, PRRC2A, RAD54L2, COPS9, OR6C6, YIPF5, PRDM10, MYBPHL, ASPM, RCN1, ARPC5, BNIP3,
NCKAP1, LAMTOR4, TAF1D, NFKBIE, STUB1, TEKT2, HLA-DMA, EIF4E2, UNC50, RELA, RICTOR, NUTM2A, ATP2C1, TMEM167A, ARHGAP27, ICE2, FAM50A, PPM1G, PTMS, UAP1, STRN3, UQCR11, NFATC2IP, ZBTB39, TRAF2,
JMJD6, PDCD5, OR2C3, KIFC1, PIK3R2, APH1A, PRKACA, PPP4R3A, PTTG1, EPOP, STAMBP, ZNG1A, NUDT16L1, CCDC28B, ARPP19, SCYL1, CEACAM6, MCEE, SLC25A38, CASC3, SUZ12, MARCHF5, KRTAP9-6, OR4C46, BCDIN3D,
LUC7L2, KCNJ9, TAS2R10, H4C7, UFM1, FERMT2, CTRB2, SUCLA2, PEF1, EXOC8, HEXIM1, CRTC2, TACC3, SLC39A10, APOBEC3B, ZNF174, MEIOC, MBNL1, TMED5

Set: OS252
